microRNA set: cartilage morphogenesis
Species: Homo sapiens
Database: miEAA, miRPathDB GO Biological process mature

microRNAs (1):
hsa-miR-96-5p
